Set: regulation of epithelial to mesenchymal transition
Species: Homo sapiens
Database: Harmonizome dataset GO Biological Process Annotations 2025
Description: Any process that modulates the rate, frequency, or extent of epithelial to mesenchymal transition. Epithelial to mesenchymal transition where an epithelial cell loses apical/basolateral polarity, severs intercellular adhesive junctions, degrades basement membrane components and becomes a migratory mesenchymal cell. (Gene Ontology, GO_0010717)
Link: http://amigo.geneontology.org/amigo/term/GO:0010717
Set type: biological process
Association: gene-biological process associations from curated gene annotations
Measurement: association by literature curation

Genes (92):
ADAM8, ADIPOR1, AGXT, ALX1, APLF, AXIN2, BAMBI, BCL9L, BMP2, BMP5, CLASP1, CLASP2, COL1A1, CRB2, CTNNB1, DAB2, DAB2IP, DAG1, DSG2, EFNA1, ELL3, EPHA3, EPHA4, EZH2, FBXO11,
FERMT2, FOXA1, FOXA2, FOXC1, GATA3, GCNT2, GLIPR2, GREM1, GSK3B, HPN, IL17RD, IL1B, IL6, KAT8, KDM1A, LDLRAD4, LEF1, LOXL2, LRG1, MAD2L2, MARK1, MCRIP1, MDK, MTOR, NKX2-1,
OLFM1, OVOL2, PDPN, PHLDB1, PHLDB2, PPP2CA, PTEN, PTK2, QKI, RGCC, SDCBP, SDHAF2, SERPINB3, SFRP1, SFRP2, SMAD2, SMAD3, SMAD4, SMAD7, SNAI1, SPRED1, SPRED2, SPRED3, SPRY1, SPRY2,
SPSB3, TBX5, TCF7L2, TGFB1, TGFB1I1, TGFB2, TGFB3, TGFBR1, TGFBR2, TIAM1, TNXB, TWIST1, USF3, VASN, WWTR1, ZNF703, ZNF750
